Organism: Homo sapiens
Source: Harmonizome dataset HuGE Navigator Gene-Phenotype Associations
Set type: phenotype
Association: gene-phenotype associations by automated GWAS curation
Measurement: genetic association by text-mining

Genes (10):
- PDGFRA (platelet derived growth factor receptor alpha)
- THBS1 (thrombospondin 1)
- VEGFA (vascular endothelial growth factor A)
- CCR5 (C-C motif chemokine receptor 5)
- MTOR (mechanistic target of rapamycin kinase)
- ZNF469 (zinc finger protein 469)
- GJA8 (gap junction protein alpha 8)
- CRYBB3 (crystallin beta B3)
- TGFB2 (transforming growth factor beta 2)
- IL6 (interleukin 6)

Gene list: Corneal Diseases
